Organism: Homo sapiens
Source: miEAA, GO Annotations indirect mature

microRNAs (457):
hsa-let-7b-5p, hsa-let-7c-5p, hsa-miR-1-3p, hsa-miR-101-3p, hsa-miR-103a-3p, hsa-miR-106a-5p, hsa-miR-106b-5p, hsa-miR-1182, hsa-miR-1205, hsa-miR-1207-5p, hsa-miR-1227-5p, hsa-miR-1236-3p, hsa-miR-1237-3p, hsa-miR-1237-5p, hsa-miR-124-3p, hsa-miR-1245b-3p, hsa-miR-1248, hsa-miR-1252-5p, hsa-miR-125a-3p, hsa-miR-125b-5p, hsa-miR-1266-3p, hsa-miR-127-3p, hsa-miR-1271-5p, hsa-miR-1273h-5p, hsa-miR-128-1-5p,
hsa-miR-128-2-5p, hsa-miR-1285-3p, hsa-miR-1292-3p, hsa-miR-1301-5p, hsa-miR-130a-5p, hsa-miR-1321, hsa-miR-133a-3p, hsa-miR-1343-5p, hsa-miR-140-3p, hsa-miR-1470, hsa-miR-149-3p, hsa-miR-149-5p, hsa-miR-151a-3p, hsa-miR-153-5p, hsa-miR-155-3p, hsa-miR-155-5p, hsa-miR-1587, hsa-miR-15a-5p, hsa-miR-15b-5p, hsa-miR-16-5p, hsa-miR-17-5p, hsa-miR-181a-2-3p, hsa-miR-181b-2-3p, hsa-miR-181b-3p, hsa-miR-1827,
hsa-miR-183-5p, hsa-miR-185-3p, hsa-miR-186-5p, hsa-miR-1908-5p, hsa-miR-1909-3p, hsa-miR-190a-3p, hsa-miR-1910-3p, hsa-miR-192-5p, hsa-miR-193a-3p, hsa-miR-193a-5p, hsa-miR-193b-3p, hsa-miR-194-3p, hsa-miR-195-5p, hsa-miR-196a-3p, hsa-miR-196a-5p, hsa-miR-1972, hsa-miR-203b-3p, hsa-miR-204-5p, hsa-miR-208a-3p, hsa-miR-208b-3p, hsa-miR-20a-5p, hsa-miR-20b-5p, hsa-miR-211-5p, hsa-miR-2110, hsa-miR-2116-5p,
hsa-miR-212-3p, hsa-miR-215-5p, hsa-miR-218-5p, hsa-miR-22-5p, hsa-miR-221-3p, hsa-miR-2276-5p, hsa-miR-2277-5p, hsa-miR-23a-3p, hsa-miR-23a-5p, hsa-miR-23b-3p, hsa-miR-23b-5p, hsa-miR-23c, hsa-miR-2467-3p, hsa-miR-25-5p, hsa-miR-2682-5p, hsa-miR-26b-5p, hsa-miR-296-3p, hsa-miR-29a-3p, hsa-miR-29b-3p, hsa-miR-29c-3p, hsa-miR-302b-5p, hsa-miR-302d-5p, hsa-miR-30a-5p, hsa-miR-30b-3p, hsa-miR-30d-5p,
hsa-miR-3119, hsa-miR-3124-3p, hsa-miR-3125, hsa-miR-3136-5p, hsa-miR-3138, hsa-miR-3140-3p, hsa-miR-3147, hsa-miR-3148, hsa-miR-3150a-3p, hsa-miR-3150b-3p, hsa-miR-3151-5p, hsa-miR-3154, hsa-miR-3156-3p, hsa-miR-3175, hsa-miR-3180, hsa-miR-3180-3p, hsa-miR-3183, hsa-miR-3184-5p, hsa-miR-3186-3p, hsa-miR-3187-3p, hsa-miR-3187-5p, hsa-miR-3190-5p, hsa-miR-3192-5p, hsa-miR-3196, hsa-miR-331-3p,
hsa-miR-335-5p, hsa-miR-338-5p, hsa-miR-339-5p, hsa-miR-33a-5p, hsa-miR-33b-5p, hsa-miR-340-3p, hsa-miR-340-5p, hsa-miR-342-5p, hsa-miR-34a-5p, hsa-miR-34b-5p, hsa-miR-34c-5p, hsa-miR-3612, hsa-miR-3613-3p, hsa-miR-3620-5p, hsa-miR-3667-3p, hsa-miR-3670, hsa-miR-3672, hsa-miR-3675-3p, hsa-miR-3678-3p, hsa-miR-3680-3p, hsa-miR-3685, hsa-miR-3689a-3p, hsa-miR-3689b-3p, hsa-miR-3689c, hsa-miR-3689d,
hsa-miR-369-3p, hsa-miR-371a-5p, hsa-miR-371b-5p, hsa-miR-372-5p, hsa-miR-373-5p, hsa-miR-374a-5p, hsa-miR-374b-3p, hsa-miR-374b-5p, hsa-miR-374c-5p, hsa-miR-377-3p, hsa-miR-3916, hsa-miR-3929, hsa-miR-3938, hsa-miR-3942-3p, hsa-miR-3973, hsa-miR-423-5p, hsa-miR-424-5p, hsa-miR-4252, hsa-miR-4255, hsa-miR-4260, hsa-miR-4265, hsa-miR-4270, hsa-miR-4271, hsa-miR-4277, hsa-miR-4282,
hsa-miR-4283, hsa-miR-4286, hsa-miR-4287, hsa-miR-4296, hsa-miR-4300, hsa-miR-4301, hsa-miR-4311, hsa-miR-4322, hsa-miR-433-5p, hsa-miR-4420, hsa-miR-4425, hsa-miR-4435, hsa-miR-4439, hsa-miR-4441, hsa-miR-4445-3p, hsa-miR-4446-5p, hsa-miR-4462, hsa-miR-4463, hsa-miR-4467, hsa-miR-4469, hsa-miR-4478, hsa-miR-4480, hsa-miR-4487, hsa-miR-4488, hsa-miR-4489,
hsa-miR-4492, hsa-miR-4498, hsa-miR-4499, hsa-miR-449a, hsa-miR-449b-5p, hsa-miR-449c-5p, hsa-miR-4505, hsa-miR-450a-2-3p, hsa-miR-450b-5p, hsa-miR-4511, hsa-miR-4517, hsa-miR-452-5p, hsa-miR-4524a-5p, hsa-miR-4524b-5p, hsa-miR-4537, hsa-miR-455-3p, hsa-miR-4637, hsa-miR-4649-3p, hsa-miR-4649-5p, hsa-miR-4656, hsa-miR-4664-5p, hsa-miR-4667-3p, hsa-miR-4667-5p, hsa-miR-4668-5p, hsa-miR-4671-5p,
hsa-miR-4675, hsa-miR-4676-3p, hsa-miR-4677-5p, hsa-miR-4685-3p, hsa-miR-4688, hsa-miR-4693-3p, hsa-miR-4694-5p, hsa-miR-4697-5p, hsa-miR-4699-3p, hsa-miR-4700-5p, hsa-miR-4701-5p, hsa-miR-4708-3p, hsa-miR-4717-5p, hsa-miR-4722-5p, hsa-miR-4723-3p, hsa-miR-4725-3p, hsa-miR-4728-5p, hsa-miR-4731-5p, hsa-miR-4739, hsa-miR-4741, hsa-miR-4747-5p, hsa-miR-4752, hsa-miR-4755-3p, hsa-miR-4755-5p, hsa-miR-4756-5p,
hsa-miR-4763-3p, hsa-miR-4767, hsa-miR-4768-5p, hsa-miR-4780, hsa-miR-4784, hsa-miR-4786-5p, hsa-miR-4789-3p, hsa-miR-4793-3p, hsa-miR-4800-5p, hsa-miR-4803, hsa-miR-484, hsa-miR-485-5p, hsa-miR-486-3p, hsa-miR-486-5p, hsa-miR-494-3p, hsa-miR-497-5p, hsa-miR-498-5p, hsa-miR-5001-5p, hsa-miR-5002-3p, hsa-miR-5002-5p, hsa-miR-5003-5p, hsa-miR-5006-3p, hsa-miR-5006-5p, hsa-miR-500b-3p, hsa-miR-5011-5p,
hsa-miR-503-5p, hsa-miR-507, hsa-miR-508-5p, hsa-miR-5088-3p, hsa-miR-5090, hsa-miR-5100, hsa-miR-5189-5p, hsa-miR-5196-5p, hsa-miR-519a-3p, hsa-miR-519b-3p, hsa-miR-519c-3p, hsa-miR-519d-3p, hsa-miR-520g-3p, hsa-miR-520h, hsa-miR-524-3p, hsa-miR-525-3p, hsa-miR-526b-3p, hsa-miR-526b-5p, hsa-miR-532-3p, hsa-miR-548ac, hsa-miR-548ae-3p, hsa-miR-548ah-3p, hsa-miR-548aj-3p, hsa-miR-548al, hsa-miR-548am-3p,
hsa-miR-548ao-3p, hsa-miR-548aq-3p, hsa-miR-548at-3p, hsa-miR-548ay-3p, hsa-miR-548bb-3p, hsa-miR-548d-3p, hsa-miR-548h-3p, hsa-miR-548j-3p, hsa-miR-548l, hsa-miR-548n, hsa-miR-548s, hsa-miR-548x-3p, hsa-miR-548z, hsa-miR-552-3p, hsa-miR-557, hsa-miR-558, hsa-miR-5582-5p, hsa-miR-5583-3p, hsa-miR-5591-5p, hsa-miR-564, hsa-miR-5692b, hsa-miR-5692c, hsa-miR-570-3p, hsa-miR-5701, hsa-miR-5787,
hsa-miR-584-3p, hsa-miR-588, hsa-miR-590-3p, hsa-miR-612, hsa-miR-6132, hsa-miR-6134, hsa-miR-615-3p, hsa-miR-616-5p, hsa-miR-623, hsa-miR-627-3p, hsa-miR-642a-5p, hsa-miR-646, hsa-miR-6499-3p, hsa-miR-650, hsa-miR-6502-5p, hsa-miR-6505-5p, hsa-miR-6507-3p, hsa-miR-651-3p, hsa-miR-6511a-5p, hsa-miR-6512-3p, hsa-miR-6516-5p, hsa-miR-653-3p, hsa-miR-655-3p, hsa-miR-656-3p, hsa-miR-661,
hsa-miR-663a, hsa-miR-665, hsa-miR-670-5p, hsa-miR-6720-5p, hsa-miR-6721-5p, hsa-miR-6722-3p, hsa-miR-6726-5p, hsa-miR-6729-5p, hsa-miR-6741-3p, hsa-miR-6743-5p, hsa-miR-6754-5p, hsa-miR-6760-3p, hsa-miR-6763-5p, hsa-miR-6769b-3p, hsa-miR-6770-5p, hsa-miR-6775-5p, hsa-miR-6777-3p, hsa-miR-6778-5p, hsa-miR-6779-5p, hsa-miR-6780a-5p, hsa-miR-6780b-3p, hsa-miR-6780b-5p, hsa-miR-6781-5p, hsa-miR-6785-5p, hsa-miR-6787-5p,
hsa-miR-6791-5p, hsa-miR-6793-5p, hsa-miR-6796-3p, hsa-miR-6799-5p, hsa-miR-6801-3p, hsa-miR-6805-5p, hsa-miR-6808-5p, hsa-miR-6809-3p, hsa-miR-6810-3p, hsa-miR-6810-5p, hsa-miR-6814-3p, hsa-miR-6816-5p, hsa-miR-6817-3p, hsa-miR-6820-5p, hsa-miR-6825-5p, hsa-miR-6827-3p, hsa-miR-6829-5p, hsa-miR-6833-3p, hsa-miR-6833-5p, hsa-miR-6836-5p, hsa-miR-6838-5p, hsa-miR-6845-3p, hsa-miR-6847-5p, hsa-miR-6849-3p, hsa-miR-6851-5p,
hsa-miR-6853-5p, hsa-miR-6857-5p, hsa-miR-6859-5p, hsa-miR-6860, hsa-miR-6864-3p, hsa-miR-6866-5p, hsa-miR-6867-3p, hsa-miR-6868-3p, hsa-miR-6870-3p, hsa-miR-6872-5p, hsa-miR-6873-3p, hsa-miR-6875-3p, hsa-miR-6883-5p, hsa-miR-6884-5p, hsa-miR-6885-3p, hsa-miR-6892-3p, hsa-miR-6893-5p, hsa-miR-7-5p, hsa-miR-7106-5p, hsa-miR-711, hsa-miR-7110-3p, hsa-miR-7111-3p, hsa-miR-7112-5p, hsa-miR-7113-3p, hsa-miR-7151-3p,
hsa-miR-7152-5p, hsa-miR-7158-3p, hsa-miR-7159-3p, hsa-miR-7160-5p, hsa-miR-744-5p, hsa-miR-7515, hsa-miR-762, hsa-miR-766-3p, hsa-miR-766-5p, hsa-miR-767-5p, hsa-miR-769-5p, hsa-miR-7703, hsa-miR-7978, hsa-miR-8089, hsa-miR-8485, hsa-miR-877-3p, hsa-miR-877-5p, hsa-miR-891b, hsa-miR-892c-3p, hsa-miR-9-5p, hsa-miR-920, hsa-miR-92a-3p, hsa-miR-92b-3p, hsa-miR-93-5p, hsa-miR-936,
hsa-miR-939-3p, hsa-miR-939-5p, hsa-miR-940, hsa-miR-943, hsa-miR-9500, hsa-miR-96-5p, hsa-miR-99a-5p

microRNA set: camera-type eye development (GO:0043010)
